Mitochondrial Fatty Acid Beta-Oxidation
Homo sapiens, Harmonizome dataset Reactome Pathways 2014

Link: http://www.reactome.org/PathwayBrowser/#/R-HSA-77289
Set type: pathway

Genes (15):
ACADL, ACADM, ACADS, ACADVL, DECR1, ECHS1, ECI1, HADH, HADHA, HADHB, MCEE, MMAA, MMUT, PCCA, PCCB
